Organism: Homo sapiens
Source: miEAA, GO Annotations indirect mature

microRNAs (455):
hsa-let-7a-5p, hsa-let-7b-5p, hsa-let-7c-5p, hsa-let-7f-5p, hsa-let-7i-5p, hsa-miR-1-3p, hsa-miR-106a-5p, hsa-miR-106b-3p, hsa-miR-106b-5p, hsa-miR-107, hsa-miR-10a-5p, hsa-miR-10b-5p, hsa-miR-1180-3p, hsa-miR-1183, hsa-miR-1185-5p, hsa-miR-122-5p, hsa-miR-1229-3p, hsa-miR-122b-5p, hsa-miR-1233-5p, hsa-miR-1238-3p, hsa-miR-124-3p, hsa-miR-1249-5p, hsa-miR-1251-5p, hsa-miR-125a-3p, hsa-miR-1264,
hsa-miR-1266-5p, hsa-miR-127-3p, hsa-miR-1273h-5p, hsa-miR-1275, hsa-miR-128-1-5p, hsa-miR-128-2-5p, hsa-miR-128-3p, hsa-miR-1286, hsa-miR-129-1-3p, hsa-miR-129-2-3p, hsa-miR-1290, hsa-miR-1296-3p, hsa-miR-1296-5p, hsa-miR-1299, hsa-miR-130b-5p, hsa-miR-1321, hsa-miR-136-5p, hsa-miR-141-3p, hsa-miR-142-3p, hsa-miR-143-5p, hsa-miR-146a-5p, hsa-miR-146b-5p, hsa-miR-149-3p, hsa-miR-149-5p, hsa-miR-150-5p,
hsa-miR-152-5p, hsa-miR-155-5p, hsa-miR-16-5p, hsa-miR-17-3p, hsa-miR-17-5p, hsa-miR-181b-2-3p, hsa-miR-181b-3p, hsa-miR-181c-5p, hsa-miR-182-3p, hsa-miR-1827, hsa-miR-185-5p, hsa-miR-186-3p, hsa-miR-186-5p, hsa-miR-192-5p, hsa-miR-193a-3p, hsa-miR-193b-3p, hsa-miR-193b-5p, hsa-miR-194-5p, hsa-miR-19a-3p, hsa-miR-19b-3p, hsa-miR-200a-3p, hsa-miR-200b-3p, hsa-miR-200c-3p, hsa-miR-202-3p, hsa-miR-203a-3p,
hsa-miR-203a-5p, hsa-miR-20a-3p, hsa-miR-20a-5p, hsa-miR-20b-5p, hsa-miR-2116-3p, hsa-miR-214-3p, hsa-miR-214-5p, hsa-miR-215-5p, hsa-miR-216a-3p, hsa-miR-216b-5p, hsa-miR-218-5p, hsa-miR-22-3p, hsa-miR-223-3p, hsa-miR-2276-5p, hsa-miR-2355-5p, hsa-miR-24-3p, hsa-miR-25-3p, hsa-miR-26a-5p, hsa-miR-27a-3p, hsa-miR-27b-3p, hsa-miR-2861, hsa-miR-296-3p, hsa-miR-298, hsa-miR-29a-5p, hsa-miR-29b-1-5p,
hsa-miR-302a-3p, hsa-miR-302b-3p, hsa-miR-302c-3p, hsa-miR-302d-3p, hsa-miR-302e, hsa-miR-3064-5p, hsa-miR-30a-3p, hsa-miR-30a-5p, hsa-miR-30b-3p, hsa-miR-3116, hsa-miR-3120-5p, hsa-miR-3126-5p, hsa-miR-3130-3p, hsa-miR-3133, hsa-miR-3135b, hsa-miR-3148, hsa-miR-3156-5p, hsa-miR-3159, hsa-miR-3167, hsa-miR-3170, hsa-miR-3178, hsa-miR-3182, hsa-miR-3184-3p, hsa-miR-3190-3p, hsa-miR-3198,
hsa-miR-32-5p, hsa-miR-3202, hsa-miR-320a-3p, hsa-miR-320c, hsa-miR-325, hsa-miR-329-3p, hsa-miR-331-3p, hsa-miR-335-5p, hsa-miR-339-5p, hsa-miR-346, hsa-miR-34a-5p, hsa-miR-34b-3p, hsa-miR-3606-5p, hsa-miR-361-3p, hsa-miR-362-3p, hsa-miR-3620-3p, hsa-miR-363-3p, hsa-miR-3652, hsa-miR-3657, hsa-miR-365a-3p, hsa-miR-365b-3p, hsa-miR-3664-3p, hsa-miR-3665, hsa-miR-3667-3p, hsa-miR-367-3p,
hsa-miR-3675-3p, hsa-miR-3679-3p, hsa-miR-3679-5p, hsa-miR-3681-3p, hsa-miR-3689a-3p, hsa-miR-3689b-3p, hsa-miR-3689c, hsa-miR-3691-5p, hsa-miR-3713, hsa-miR-372-3p, hsa-miR-373-3p, hsa-miR-374c-3p, hsa-miR-374c-5p, hsa-miR-376b-5p, hsa-miR-376c-5p, hsa-miR-378a-5p, hsa-miR-378j, hsa-miR-381-5p, hsa-miR-382-5p, hsa-miR-3910, hsa-miR-3920, hsa-miR-3923, hsa-miR-3929, hsa-miR-3935, hsa-miR-3941,
hsa-miR-3978, hsa-miR-410-3p, hsa-miR-411-5p, hsa-miR-412-3p, hsa-miR-4251, hsa-miR-4252, hsa-miR-4256, hsa-miR-4270, hsa-miR-4284, hsa-miR-429, hsa-miR-4303, hsa-miR-4309, hsa-miR-4314, hsa-miR-432-3p, hsa-miR-4323, hsa-miR-4420, hsa-miR-4430, hsa-miR-4433a-3p, hsa-miR-4433b-3p, hsa-miR-4436b-5p, hsa-miR-4441, hsa-miR-4464, hsa-miR-4466, hsa-miR-4478, hsa-miR-4481,
hsa-miR-4491, hsa-miR-4493, hsa-miR-4496, hsa-miR-4505, hsa-miR-4510, hsa-miR-4518, hsa-miR-451a, hsa-miR-4524a-3p, hsa-miR-4525, hsa-miR-4533, hsa-miR-455-3p, hsa-miR-4653-3p, hsa-miR-4657, hsa-miR-4659a-3p, hsa-miR-4659b-3p, hsa-miR-4665-5p, hsa-miR-4669, hsa-miR-4678, hsa-miR-4682, hsa-miR-4712-3p, hsa-miR-4713-5p, hsa-miR-4722-5p, hsa-miR-4723-5p, hsa-miR-4728-5p, hsa-miR-4731-5p,
hsa-miR-4736, hsa-miR-4738-3p, hsa-miR-4739, hsa-miR-4744, hsa-miR-4745-5p, hsa-miR-4748, hsa-miR-4750-3p, hsa-miR-4752, hsa-miR-4753-3p, hsa-miR-4756-5p, hsa-miR-4763-5p, hsa-miR-4766-5p, hsa-miR-4768-3p, hsa-miR-4768-5p, hsa-miR-4777-5p, hsa-miR-4779, hsa-miR-4782-5p, hsa-miR-4786-5p, hsa-miR-4787-5p, hsa-miR-4802-5p, hsa-miR-484, hsa-miR-485-5p, hsa-miR-493-5p, hsa-miR-495-3p, hsa-miR-495-5p,
hsa-miR-496, hsa-miR-5004-3p, hsa-miR-5007-3p, hsa-miR-500b-3p, hsa-miR-5010-5p, hsa-miR-503-3p, hsa-miR-504-3p, hsa-miR-505-3p, hsa-miR-5089-5p, hsa-miR-5093, hsa-miR-512-3p, hsa-miR-516b-5p, hsa-miR-517-5p, hsa-miR-5186, hsa-miR-518c-5p, hsa-miR-519a-3p, hsa-miR-519b-3p, hsa-miR-519c-3p, hsa-miR-519d-3p, hsa-miR-520a-3p, hsa-miR-520b-3p, hsa-miR-520c-3p, hsa-miR-520d-3p, hsa-miR-520d-5p, hsa-miR-520e-3p,
hsa-miR-520g-3p, hsa-miR-520h, hsa-miR-521, hsa-miR-524-5p, hsa-miR-526b-3p, hsa-miR-532-3p, hsa-miR-539-5p, hsa-miR-544a, hsa-miR-548a-5p, hsa-miR-548ab, hsa-miR-548ad-5p, hsa-miR-548ae-3p, hsa-miR-548ae-5p, hsa-miR-548ah-3p, hsa-miR-548aj-3p, hsa-miR-548ak, hsa-miR-548am-3p, hsa-miR-548am-5p, hsa-miR-548ap-5p, hsa-miR-548aq-3p, hsa-miR-548aq-5p, hsa-miR-548ar-5p, hsa-miR-548as-5p, hsa-miR-548au-5p, hsa-miR-548ay-5p,
hsa-miR-548az-5p, hsa-miR-548b-5p, hsa-miR-548bb-5p, hsa-miR-548c-3p, hsa-miR-548c-5p, hsa-miR-548d-5p, hsa-miR-548h-5p, hsa-miR-548i, hsa-miR-548j-3p, hsa-miR-548j-5p, hsa-miR-548o-5p, hsa-miR-548q, hsa-miR-548t-5p, hsa-miR-548w, hsa-miR-548x-3p, hsa-miR-548y, hsa-miR-5582-5p, hsa-miR-5588-3p, hsa-miR-5589-3p, hsa-miR-5589-5p, hsa-miR-559, hsa-miR-5684, hsa-miR-5688, hsa-miR-569, hsa-miR-5690,
hsa-miR-5692a, hsa-miR-5698, hsa-miR-570-3p, hsa-miR-5700, hsa-miR-5706, hsa-miR-577, hsa-miR-5787, hsa-miR-593-3p, hsa-miR-595, hsa-miR-597-3p, hsa-miR-603, hsa-miR-605-3p, hsa-miR-6077, hsa-miR-6085, hsa-miR-6124, hsa-miR-6126, hsa-miR-6127, hsa-miR-6128, hsa-miR-6129, hsa-miR-6130, hsa-miR-6133, hsa-miR-618, hsa-miR-619-5p, hsa-miR-625-3p, hsa-miR-625-5p,
hsa-miR-626, hsa-miR-6499-5p, hsa-miR-6504-5p, hsa-miR-6506-5p, hsa-miR-6514-3p, hsa-miR-6514-5p, hsa-miR-655-3p, hsa-miR-661, hsa-miR-665, hsa-miR-670-3p, hsa-miR-671-5p, hsa-miR-6728-3p, hsa-miR-6734-3p, hsa-miR-6742-5p, hsa-miR-6746-5p, hsa-miR-675-5p, hsa-miR-6750-5p, hsa-miR-6754-3p, hsa-miR-6754-5p, hsa-miR-6758-5p, hsa-miR-6759-3p, hsa-miR-6760-3p, hsa-miR-6768-5p, hsa-miR-6770-5p, hsa-miR-6771-5p,
hsa-miR-6773-3p, hsa-miR-6776-5p, hsa-miR-6778-3p, hsa-miR-6778-5p, hsa-miR-6779-5p, hsa-miR-6780a-5p, hsa-miR-6781-5p, hsa-miR-6785-5p, hsa-miR-6793-3p, hsa-miR-6797-5p, hsa-miR-6799-5p, hsa-miR-6802-3p, hsa-miR-6808-5p, hsa-miR-6809-3p, hsa-miR-6811-3p, hsa-miR-6813-5p, hsa-miR-6814-5p, hsa-miR-6817-3p, hsa-miR-6818-3p, hsa-miR-6822-5p, hsa-miR-6831-3p, hsa-miR-6833-3p, hsa-miR-6833-5p, hsa-miR-6834-5p, hsa-miR-6839-5p,
hsa-miR-6842-3p, hsa-miR-6846-3p, hsa-miR-6847-3p, hsa-miR-6855-5p, hsa-miR-6856-3p, hsa-miR-6856-5p, hsa-miR-6859-3p, hsa-miR-6861-5p, hsa-miR-6869-5p, hsa-miR-6870-5p, hsa-miR-6873-3p, hsa-miR-6875-3p, hsa-miR-6875-5p, hsa-miR-6876-3p, hsa-miR-6879-3p, hsa-miR-6883-5p, hsa-miR-6884-5p, hsa-miR-6893-5p, hsa-miR-6894-3p, hsa-miR-6895-3p, hsa-miR-7106-5p, hsa-miR-7110-3p, hsa-miR-7111-5p, hsa-miR-7114-5p, hsa-miR-7150,
hsa-miR-7151-5p, hsa-miR-760, hsa-miR-765, hsa-miR-766-5p, hsa-miR-7844-5p, hsa-miR-7845-5p, hsa-miR-7977, hsa-miR-8055, hsa-miR-8056, hsa-miR-8065, hsa-miR-8066, hsa-miR-8076, hsa-miR-8081, hsa-miR-8084, hsa-miR-8485, hsa-miR-873-5p, hsa-miR-875-3p, hsa-miR-876-5p, hsa-miR-877-5p, hsa-miR-892b, hsa-miR-9-5p, hsa-miR-921, hsa-miR-92a-3p, hsa-miR-92b-3p, hsa-miR-92b-5p,
hsa-miR-93-5p, hsa-miR-939-3p, hsa-miR-940, hsa-miR-9500, hsa-miR-98-5p

microRNA set: positive regulation of immunoglobulin production (GO:0002639)
